Organism: Homo sapiens
Source: CellMarker 2.0
Tissue: Ovary
Condition: normal

Marker genes (2):
- LUM (lumican): experiment (PMID 31320652)
- DCN (decorin): experiment (PMID 31320652)

Cell type: Stromal cell, Ovary
Cell Ontology: CL:0000499
Papers: Single-cell reconstruction of follicular remodeling in the human adult ovary. Nature communications 2019 (PMID 31320652)
